Relations of Homo sapiens TRO in MSigDB transcription factor motif sets, through Pathway Commons

TRO has its expression controlled by ELF2; ELK1; GABPA; GABPB2.